hypokalemic periodic paralysis
Homo sapiens, GenCC gene-disease validity submissions

Identifier: MONDO:0008223

Genes (2):
- CACNA1S (calcium voltage-gated channel subunit alpha1 S): supportive (autosomal dominant, Orphanet) PMID:20301512
- SCN4A (sodium voltage-gated channel alpha subunit 4): supportive (autosomal dominant, Orphanet) PMID:20301512
